CDC45
Homo sapiens, Harmonizome dataset Pathway Commons Protein-Protein Interactions

cell division cycle 45. The protein encoded by this gene was identified by its strong similarity with Saccharomyces cerevisiae Cdc45, an essential protein required to the initiation of DNA replication. Cdc45 is a member of the highly conserved multiprotein complex including Cdc6/Cdc18, the minichromosome maintenance proteins (MCMs) and DNA polymerase, which is important for early steps of DNA replication in eukaryotes. This protein has been shown to interact with MCM7 and DNA polymerase alpha. Studies of the similar gene in Xenopus suggested that this protein play a pivotal role in the loading of DNA polymerase alpha onto chromatin. Alternate splicing results in multiple transcript variants. [provided by RefSeq, Jul 2013] (NCBI Entrez Gene Database, 8318)

Link: http://www.ncbi.nlm.nih.gov/gene/8318
Set type: interacting protein
Association: protein-protein associations from low-throughput or high-throughput protein-protein interaction data
Measurement: association by data aggregation

Genes (232):
ABHD10, ADRA1B, AGA, AHSG, ALB, AMPD3, ANXA1, AP1M1, AP4E1, APOA1, APOA2, APOA4, APOC1, APOC2, APOC3, APOE, ASPH, ATM, ATR, ATRIP, BLOC1S5, BRCA2, CABLES1, CACNA1I, CAMK1G,
CAMTA1, CCL2, CDC37, CDCP1, CDK2, CDK4, CDKN1A, CDKN2A, CEP44, CEP78, CFB, CFD, CFH, CHEK1, CHKB, CIAO1, CLCA2, CLPB, CLSPN, CNOT1, COX11, CRB1, CRNN, CROT, CST3,
CTNND1, CUL3, DCD, DDB1, DERL1, DGKG, DICER1, DIP2B, DMD, DTD1, EMILIN3, ENPP1, EPDR1, EPPK1, EXOC6, F2, F7, FBXO6, FGA, FN1, GABBR1, GARIN5B, GCN1, GFAP, GINS4,
GJC2, GLG1, GPC4, GRAP2, GSN, GTF3C1, GTF3C3, H3C2, HACD3, HADHA, HADHB, HLA-H, HNF1A, HNF4A, HP, HPX, IGDCC4, IGHG1, IGHG2, IGKC, INA, ITGA2, ITGB5, ITIH1, JARID2,
KCNMA1, KEAP1, KIAA0232, KLK3, KRT1, KRT10, KRT13, KRT14, KRT16, KRT4, KRT5, KRT6A, KRT6B, KRT73, KRT9, L3MBTL1, LAGE3, LAT, LDB3, LLGL1, MARK2, MCM10, MCM2, MCM3, MCM4,
MCM5, MCM6, MCM7, MIA2, MICU1, MICU2, MRPL38, MRPS9, MYL4, MYLK3, NBR1, NCOA3, NDUFA5, NDUFS2, NEDD8, NEFM, NIPSNAP1, NIPSNAP2, NLRC4, NPHS1, NSUN4, OBSL1, OR2T6, OR3A2, OR8D2,
ORC1, ORC2, ORC3, ORC5, ORC6, OSBPL8, PALB2, PARS2, PCDH1, PCED1B, PCNA, PDE4B, PDS5B, PDZRN4, PEG3, PF4V1, PHC3, PLA2G4F, PLAG1, PLEC, POLA1, POLA2, POLD1, POLE, POLE2,
PPBP, PPP4C, PRIM1, PRIM2, PRKCI, PRSS3, QTRT2, RAD21, RAD54L2, RANBP2, RANBP3, RESF1, RLF, RPA2, RYR2, SACS, SARS2, SAV1, SCAF1, SCN5A, SERPING1, SETX, SGO2, SH3BP5, SLA2,
SLC1A5, SLC25A13, SLC9A8, SMC3, SORBS3, SPAST, SPATA31A7, SQSTM1, ST13, STK3, STK4, TCEAL2, THRAP3, TIAM1, TLN2, TMEM160, TMLHE, TMX1, TOPBP1, TRAPPC11, TRAPPC3, TRMT61B, TSC22D1, TTN, TTPAL,
TTR, TWNK, UBC, VIM, YME1L1, ZNF232, ZNF292
